microRNA set: GO0090305 nucleic acid phosphodiester bond hydrolysis
Species: Homo sapiens
Database: miEAA, miRWalk GO mature

microRNAs (12):
hsa-miR-1-3p, hsa-miR-124-3p, hsa-miR-1260a, hsa-miR-192-5p, hsa-miR-210-3p, hsa-miR-215-5p, hsa-miR-30a-5p, hsa-miR-342-5p, hsa-miR-34a-5p, hsa-miR-373-3p, hsa-miR-375-3p, hsa-miR-590-3p
